Organism: Candida albicans SC5314
Source: Gene Ontology annotations
Aspect: molecular function
Evidence codes: IBA biological aspect of ancestor

Genes annotated directly (1):
- CAALFM_C306530WA (uncharacterized protein): enables, IBA

GO term: pyrimidine-specific mismatch base pair DNA N-glycosylase activity
Catalysis of the removal of mismatched pyrimidine bases in DNA. Enzymes with this activity recognize and remove pyrimidines present in mismatches by cleaving the N-C1' glycosidic bond between the target damaged DNA base and the deoxyribose sugar. The reaction releases a free base and leaves an apyrimidinic (AP) site.
Identifier: GO:0008263
Synonyms: G/T-mismatch-specific thymine-DNA glycosylase activity
Parent terms: is a mismatch base pair DNA N-glycosylase activity
